Organism: Danio rerio
Source: Gene Ontology annotations
Aspect: biological process
Evidence codes: IMP mutant phenotype

Genes annotated directly (1):
- scfd1 (sec1 family domain containing 1): acts upstream of or within, IMP PMID:27851892

GO term: glycoprotein transport
The directed movement of a glycoprotein, a protein that contains covalently bound glycose (i.e. monosaccharide) residues, into, out of or within a cell, or between cells, by means of some agent such as a transporter or pore.
Identifier: GO:0034436
Parent terms: is a protein transport; is a carbohydrate derivative transport
